# H3K9me3 CD4 Naive Primary Cells

Organism: Homo sapiens
Source: Enrichr library Epigenomics Roadmap HM ChIP-seq
Set type: genes marked by a histone modification in a cell type, from ChIP-seq
Resource: http://www.roadmapepigenomics.org/

Genes (40):
OR10H4, PI15, PCDHB14, SEMA3E, SPATA16, SIM1, ZNF418, PCDHA2, OR10H3, REG3G, OR1F2P, GIMAP6, OR1F1, USH2A, USP9Y, OR10AD1, CYSLTR2, EVX2, ZNF329, DBX1, OR5M9, FBXO39, PGK2, GVINP1, SLC10A5,
TJP1, PCDHB16, CD180, PCDHB5, KLF14, CDH18, OR5D18, FEM1C, REG3A, ARHGAP39, NOS3, EIF5A2, SNX16, PCDHGA8, CYP2J2
